Organism: Mus musculus
Source: Mouse Genome Informatics, Mammalian Phenotype annotations of single-gene genotypes

Genes whose perturbation gives this phenotype (1):
- Tspan3 (tetraspanin 3): Tspan3<Gt(NPX312)Byg>/Tspan3<Gt(NPX312)Byg> PMID:26212080

Phenotype: decreased leukemia incidence
less than the expected number of neoplasms derived from blood or bone marrow in a specific population in a given time period
Identifier: MP:0011995
Synonyms: decreased leucaemia incidence; decreased leukaemia incidence
Parent terms: is a decreased classified tumor incidence
